RAP1GDS1 (Homo sapiens): relations recorded in curated interaction databases

RAP1GDS1 interacts with ABHD14A (BioGRID) [PMID 22863883]; AKT1 (BioGRID) [PMID 34941261]; APBB2 (IntAct/BioGRID) [PMID 26186194, 28514442, 33961781]; ARL16 (BioGRID) [PMID 33961781]; ARL4C (IntAct/BioGRID) [PMID 28514442, 33961781]; ASNS (BioGRID) [PMID 22863883]; BAIAP2 (IntAct/BioGRID) [PMID 26186194, 28514442]; CANX (IntAct/BioGRID) [PMID 30021884]; CAPN1 (BioGRID) [PMID 22863883]; CDC42 (IntAct/BioGRID) [PMID 20936779, 31478661, 31980649]; CDK2 (IntAct/BioGRID) [PMID 26496610]; CDKN2A (BioGRID) [PMID 35271311]; CEP89 (BioGRID) [PMID 33961781]; CLEC4M (HPRD) [PMID 16189514]; CNPY3 (BioGRID) [PMID 36966971]; COPS5 (BioGRID) [PMID 31950832]; CRNN (BioGRID) [PMID 33961781]; CTNNA1 (BioGRID) [PMID 34079125]; DCPS (BioGRID) [PMID 22863883]; DIRAS1 (IntAct/BioGRID) [PMID 28514442, 32296183, 33961781]; DIRAS2 (IntAct/BioGRID) [PMID 28514442, 32296183, 33961781]; DIRAS3 (BioGRID) [PMID 26186194]; DNAL1 (IntAct/BioGRID) [PMID 28514442, 33961781]; DOC2A (IntAct/BioGRID) [PMID 24722188]; DUSP23 (BioGRID) [PMID 27432908].
RAP1GDS1 interacts with ECHS1 (BioGRID) [PMID 22863883]; EGFR (IntAct/BioGRID) [PMID 20029029, 31980649]; ETFB (BioGRID) [PMID 33961781]; EZR (BioGRID) [PMID 34079125]; FAM20C (BioGRID) [PMID 32149426]; GALNT6 (BioGRID) [PMID 33961781]; GAPDH (BioGRID) [PMID 22863883]; GBA3 (BioGRID) [PMID 33961781]; GINS3 (BioGRID) [PMID 22863883]; GMDS (BioGRID) [PMID 22863883]; GNA13 (BioGRID) [PMID 33961781]; GNAI1 (BioGRID) [PMID 26186194]; GNAZ (BioGRID) [PMID 26186194]; GSS (BioGRID) [PMID 22863883]; HDAC7 (BioGRID) [PMID 26186194]; HRAS (IntAct/BioGRID/HPRD) [PMID 11948427, 32296183, 33961781]; HSPA1L (BioGRID) [PMID 22863883]; HSPA5 (BioGRID) [PMID 22863883]; HSPA8 (BioGRID) [PMID 32687490]; HSPA9 (BioGRID) [PMID 22863883]; HSPB9 (IntAct/BioGRID) [PMID 26186194, 28514442, 33961781]; HYOU1 (BioGRID) [PMID 35831314]; IFT22 (BioGRID) [PMID 33961781]; IFT27 (IntAct) [PMID 27173435]; IL13RA1 (IntAct/BioGRID) [PMID 28514442].
RAP1GDS1 interacts with IRGC (IntAct/BioGRID) [PMID 28514442, 33961781]; KIFAP3 (BioGRID/HPRD) [PMID 8900189]; KRAS (BioGRID/HPRD) [PMID 11948427, 20709748, 33961781]; LCOR (IntAct) [PMID 35914814]; LMNA (BioGRID) [PMID 32344865]; LRRK2 (IntAct) [PMID 31046837]; LSM7 (BioGRID) [PMID 33961781]; MAPT (IntAct) [PMID 35063084]; MBIP (IntAct/BioGRID/HPRD) [PMID 16189514, 25416956]; MKRN2 (BioGRID) [PMID 35831314]; MOV10 (BioGRID) [PMID 22658674]; MSN (BioGRID) [PMID 22863883]; NAE1 (BioGRID) [PMID 22863883]; NKIRAS2 (IntAct/BioGRID) [PMID 28514442, 33961781]; NRAS (IntAct/BioGRID/HPRD) [PMID 11948427, 30194290, 32296183]; NT5C (IntAct/BioGRID) [PMID 28514442, 33961781]; NTRK1 (BioGRID) [PMID 25921289]; OGT (BioGRID) [PMID 32994395]; OLA1 (BioGRID) [PMID 22863883]; OPTN (IntAct) [PMID 32814053]; OTULINL (BioGRID) [PMID 31056421]; PAFAH1B2 (BioGRID) [PMID 22863883]; PARP1 (BioGRID) [PMID 35831314]; PDIA4 (BioGRID) [PMID 22863883]; PFAS (BioGRID) [PMID 22863883].
RAP1GDS1 interacts with PLEKHB1 (IntAct/BioGRID) [PMID 25416956, 28514442, 32296183, 33961781]; POLR2L (BioGRID) [PMID 33961781]; PPP1R2 (BioGRID) [PMID 22863883]; PPP5C (BioGRID) [PMID 22863883]; PRDM10 (IntAct/BioGRID) [PMID 28514442, 33961781]; PTMA (BioGRID) [PMID 22863883]; PTPRF (BioGRID) [PMID 25458010]; PUF60 (IntAct/BioGRID) [PMID 21516116]; RAB15 (IntAct/BioGRID) [PMID 28514442, 33961781]; RAB1B (BioGRID) [PMID 26186194, 33961781]; RAB20 (BioGRID) [PMID 33961781]; RAB28 (BioGRID) [PMID 33961781]; RAB31 (BioGRID) [PMID 26186194, 33961781]; RAB34 (IntAct/BioGRID) [PMID 26186194, 28514442, 33961781]; RAB6B (IntAct/BioGRID) [PMID 32296183, 33961781]; RABEP2 (BioGRID) [PMID 33961781]; RABL3 (IntAct/BioGRID) [PMID 28514442, 33961781]; RAC1 (IntAct/DIP/BioGRID/HPRD) [PMID 11948427, 20709748, 20936779, 25150978, 28514442, 31980649 and 2 more]; RAC2 (IntAct/BioGRID) [PMID 28514442, 33961781]; RAC3 (IntAct/BioGRID) [PMID 28514442, 33961781]; RALB (IntAct/BioGRID) [PMID 31980649]; RAP1A (IntAct/BioGRID/HPRD) [PMID 11948427, 20709748, 28514442, 33961781]; RAP1B (IntAct/BioGRID) [PMID 28514442, 33961781]; RAP2A (BioGRID) [PMID 33961781]; RAP2B (IntAct/BioGRID) [PMID 32296183].
RAP1GDS1 interacts with RAP2C (IntAct/BioGRID) [PMID 28514442, 32296183, 33961781]; RASD2 (BioGRID) [PMID 26186194]; RASL10A (IntAct/BioGRID) [PMID 26186194, 28514442, 33961781]; RASL11B (BioGRID) [PMID 33961781]; RASL12 (BioGRID) [PMID 33961781]; RBM42 (IntAct/BioGRID) [PMID 28514442]; RHOA (IntAct/BioGRID/HPRD) [PMID 11948427, 20709748, 28514442, 31871319, 31980649, 33961781 and 2 more]; RHOB (BioGRID) [PMID 33961781]; RHOC (IntAct/BioGRID) [PMID 28514442, 33961781, 35271311]; RHOF (IntAct/BioGRID) [PMID 28514442, 33961781]; RHOG (BioGRID) [PMID 31871319]; RLIM (BioGRID) [PMID 33961781]; RNF19B (IntAct/BioGRID) [PMID 32296183]; RRAS (IntAct/BioGRID) [PMID 32296183, 33961781]; RRAS2 (IntAct/BioGRID) [PMID 32296183, 33961781]; RRM2 (BioGRID) [PMID 26186194]; SEPTIN10 (BioGRID) [PMID 34079125]; SEPTIN12 (BioGRID) [PMID 26186194]; SEPTIN2 (BioGRID) [PMID 35831314]; SEPTIN6 (IntAct/BioGRID) [PMID 26186194, 28514442, 33961781]; SLC9A5 (BioGRID) [PMID 33961781]; SNX24 (BioGRID) [PMID 26186194]; SS18L2 (IntAct) [PMID 35016035]; STIM1 (BioGRID) [PMID 34079125]; STXBP1 (IntAct) [PMID 31413325].
RAP1GDS1 interacts with TATDN1 (BioGRID) [PMID 22863883]; TENT5C (BioGRID) [PMID 32963011]; TMED8 (BioGRID) [PMID 33961781]; TRIM25 (BioGRID) [PMID 29117863]; TRIM67 (BioGRID) [PMID 36215168]; TSC22D4 (IntAct/BioGRID) [PMID 26186194, 28514442, 33961781]; TTC9C (BioGRID) [PMID 33961781]; UBQLN1 (BioGRID) [PMID 22863883]; UBTF (IntAct/BioGRID) [PMID 28514442, 33961781]; UNC45A (BioGRID) [PMID 26344197]; USP14 (BioGRID) [PMID 22863883]; VASH1 (IntAct/BioGRID) [PMID 28514442]; VCL (BioGRID) [PMID 22863883]; XRN2 (BioGRID) [PMID 35831314]; YWHAE (BioGRID) [PMID 22863883]; ZNF451 (IntAct/BioGRID) [PMID 16189514].